congenital nystagmus 6
Xenopus tropicalis, Alliance of Genome Resources disease annotations

A congenital nystagmus that has material basis in hemizygous of homoxygous mutation in the GPR143 gene on chromosome Xp22.2.

Identifier: DOID:0111795
Synonyms: congenital nystagmus 6, X-linked; NYS6
Parent terms: is a congenital nystagmus
Evidence codes: IEA electronic annotation

Associated genes (2):
- gpr143 (G protein-coupled receptor 143): implicated via orthology, IEA based on GPR143 (Hsa)
- gpr143l (G protein-coupled receptor 143 like): implicated via orthology, IEA based on GPR143 (Hsa)
